# Cyclitis

Organism: Homo sapiens
Source: Enrichr library MAGMA Drugs and Diseases
Set type: genes mapped to variants associated with a trait
Resource: https://github.com/nybell/drugsets/tree/main/DATA/GENESETS

Genes (26):
- ABCB1 (ATP binding cassette subfamily B member 1)
- ALPP (alkaline phosphatase, placental)
- ANXA1 (annexin A1)
- AR (androgen receptor)
- BAX (BCL2 associated X, apoptosis regulator)
- BGLAP (bone gamma-carboxyglutamate protein)
- CD34 (CD34 molecule)
- CYP3A4 (cytochrome P450 family 3 subfamily A member 4)
- CYP3A5 (cytochrome P450 family 3 subfamily A member 5)
- DSE (dermatan sulfate epimerase)
- FCGR3A (Fc gamma receptor IIIa)
- FCGR3B (Fc gamma receptor IIIb)
- G6PD (glucose-6-phosphate dehydrogenase)
- HMGB1 (high mobility group box 1)
- LCAT (lecithin-cholesterol acyltransferase)
- NFE2L2 (NFE2 like bZIP transcription factor 2)
- NOTCH1 (notch receptor 1)
- NR3C1 (nuclear receptor subfamily 3 group C member 1)
- NR3C2 (nuclear receptor subfamily 3 group C member 2)
- PLG (plasminogen)
- PNPLA3 (patatin like domain 3, 1-acylglycerol-3-phosphate O-acyltransferase)
- RB1 (RB transcriptional corepressor 1)
- SERPINA6 (serpin family A member 6)
- TAT (tyrosine aminotransferase)
- TG (thyroglobulin)
- TSPYL1 (TSPY like 1)
